thioesterase binding (GO:0031996)
Mus musculus, miEAA, GO Annotations indirect mature

microRNAs (13):
- mmu-miR-1a-3p
- mmu-miR-34b-5p
- mmu-miR-133a-3p
- mmu-miR-330-5p
- mmu-miR-124-3p
- mmu-miR-541-5p
- mmu-miR-15a-5p
- mmu-miR-301b-3p
- mmu-miR-425-5p
- mmu-let-7b-5p
- mmu-miR-7b-5p
- mmu-miR-9-5p
- mmu-miR-340-5p
